Organism: Homo sapiens
Source: Gene Ontology annotations
Aspect: cellular component
Further genes annotated only to more specific terms: 479
Evidence codes: EXP inferred from experiment; HDA high-throughput direct assay; IBA biological aspect of ancestor; IDA direct assay; IEA electronic annotation; IMP mutant phenotype; IPI physical interaction; ISS sequence or structural similarity; NAS non-traceable author statement; TAS traceable author statement

Genes annotated directly (230):
- ADRB2: located in, TAS PMID:9507004
- LDLR: located in, IDA PMID:15166224; IDA PMID:17461796; IEA
- IL1B: located in, EXP PMID:15192144; IEA
- SIDT2: is active in, IBA | located in, IDA PMID:28277980; IEA
- MCRS1: located in, EXP PMID:25816988; IEA
- USP5: located in, TAS PMID:9827704
- RASEF (RAS and EF-hand domain containing): located in, EXP PMID:38901651; IEA
- GFAP: colocalizes with, ISS
- VPS33B: is active in, IBA | located in, IDA PMID:15052268
- CTSB (cathepsin B): is active in, IBA | located in, EXP PMID:16733801; IDA (part of primary neuron (sensu Teleostei)) PMID:1837142; IDA PMID:2350688; IEA
- TIPE2: located in, EXP PMID:32460619; IEA
- VPS4A: located in, IDA PMID:10637304
- ITM2C: located in, IDA PMID:14592447; IEA
- MARCHF3: located in, IDA PMID:14722266
- GLA: located in, IMP PMID:1332979; TAS PMID:3029062; IEA
- CHMP2B (charged multivesicular body protein 2B): colocalizes with, IDA (part of neuron) PMID:16041373
- HYAL3: located in, IDA (part of chondrocyte; part of periarticular chondrocyte; part of kidney interstitial fibroblast; part of epithelial cell of cervix; part of kidney epithelial cell) PMID:16600643
- ABCB9: located in, IDA PMID:22641697; IDA PMID:30877195
- VPS11: colocalizes with, IDA PMID:21148287 | located in, IDA PMID:11382755; IDA PMID:21802320
- LAPTM4B: located in, IDA PMID:25588945
- RRAGB: is active in, IBA | located in, IDA PMID:20381137
- IFNAR1: located in, EXP PMID:18056411; IEA
- RPTOR: located in, IDA; IDA PMID:20381137; IMP PMID:22424946
- TRIM17: located in, EXP PMID:27562068; IEA
- AKR1B10: located in, IDA PMID:21585341; IEA
- SOD1: part of, IEA
- SQSTM1: located in, EXP PMID:9566925; IEA
- RAMP3: colocalizes with, IDA PMID:15613468 | located in, TAS PMID:10882736
- EPDR1: is active in, IBA | located in, IDA PMID:30729188; IEA
- CTSD: is active in, IBA | located in, IDA PMID:12107093; IDA (part of neuron) PMID:1692625; IDA PMID:18337546; IDA (part of primary neuron (sensu Teleostei); part of astrocyte) PMID:1837142; 3 more
- LGMN: located in, TAS PMID:18377911; EXP PMID:9872320; ISS; IEA
- USP4 (ubiquitin specific peptidase 4): located in, TAS PMID:9827704
- RNF152: located in, IDA PMID:21203937; IEA
- NPC2 (NPC intracellular cholesterol transporter 2): is active in, IDA PMID:25339683 | located in, IDA PMID:11125141; IDA PMID:15937921; EXP PMID:19723497; IEA
- TRIM29 (tripartite motif containing 29): located in, EXP PMID:27695001; IEA
- MFSD1: is active in, IBA | located in, ISS; IEA
- CTSS: located in, EXP PMID:1377692; IDA (part of lymph node germinal center; part of lymph node subcapsular sinus macrophage; part of lymph node tingible body macrophage) PMID:15196205; IEA
- WDR45B (WD repeat domain 45B): located in, IDA PMID:28561066; IEA
- TIAL1: located in, TAS PMID:1326761
- RAB27A: located in, IDA PMID:15548590; IEA
- KLHL22: colocalizes with, IDA PMID:29769719 | located in, IEA
- AP5Z1: located in, NAS PMID:40175557
- SORT1: located in, IDA PMID:28541286
- HPS4: located in, IDA PMID:12663659
- CREG1: located in, IDA PMID:33966596; IEA
- PLD3: is active in, IDA PMID:30312375; IDA PMID:39423811 | located in, IEA
- HYAL2: located in, IDA (part of chondrocyte; part of periarticular chondrocyte; part of kidney interstitial fibroblast; part of epithelial cell of cervix; part of kidney epithelial cell) PMID:16600643; IDA (part of glial cell) PMID:9712871
- TMEM9: located in, IDA PMID:12359240
- BCL10: located in, IDA PMID:15082780
- RAMP2: located in, TAS PMID:10882736
- TSC2: located in, IDA PMID:25936802
- ABCA2 (ATP binding cassette subfamily A member 2): located in, IDA PMID:11309290
- TMEM59: is active in, IBA | located in, IDA PMID:23376921
- PSAP: is active in, IBA | located in, IDA PMID:22431521; IDA PMID:26370502; IDA PMID:28541286; IEA
- AGA: is active in, IBA | located in, IDA PMID:8776587; IEA
- SPG11: located in, IPI PMID:25365221; NAS PMID:40175557
- ELAPOR1: colocalizes with, IDA PMID:21072319; IBA
- WWOX: located in, EXP PMID:30285739; IEA
- BACE1: located in, IDA PMID:16033761; IDA PMID:23109336; IDA PMID:27084579; IDA PMID:27302062; 1 more
- ASAH1: located in, IDA PMID:12764132; IEA
- VPS13C: located in, IDA PMID:30093493
- WDR83: located in, EXP PMID:38103557; IEA
- PLD4: is active in, IDA PMID:39423811 | located in, IEA
- TMEM192: located in, IDA; IDA (part of fibroblast; part of lung) PMID:22736246; IEA
- ARRDC3: located in, EXP PMID:16269462; EXP PMID:23208550; IEA
- DRAM2: is active in, IBA | located in, IDA PMID:19556885; IDA PMID:19895784
- RAB7B: is active in, IBA | located in, EXP PMID:15144907; IDA PMID:20375062; IEA
- HLA-DRA: located in, IDA PMID:8890155
- RNF167: is active in, IDA PMID:27808481; IDA PMID:32409562; IDA PMID:35114100
- CD164: located in, IDA PMID:11027692
- SMPD1: is active in, IDA PMID:33163980; IBA | located in, IDA PMID:16787399; IDA PMID:18815062; IDA PMID:20530211; IDA PMID:20807762; 5 more
- AP3M1: located in, TAS PMID:10024875
- NAPSA: is active in, IBA | located in, IDA (part of kidney epithelial cell) PMID:14766755; IEA
- FUCA1: located in, EXP PMID:9741689; IEA
- LAMP1: colocalizes with, IDA PMID:15613468 | located in, IDA PMID:15052268; IDA PMID:15292400; IDA PMID:16542649; IDA PMID:22792322; 4 more
- CHID1: located in, IDA (part of macrophage) PMID:16357325; IEA
- POFUT3: located in, EXP PMID:19088067; IEA
- VOPP1: located in, IDA PMID:30285739
- TPCN1 (two pore segment channel 1): located in, TAS PMID:22012985
- SPNS1 (SPNS lysolipid transporter 1, lysophospholipid): is active in, IDA PMID:36161949; IEA | located in, IDA PMID:25365221
- RAP2A: located in, EXP PMID:35293963; IEA
- RUFY3 (RUN and FYVE domain containing 3): located in, EXP PMID:35314674; IEA
- RAB9A: is active in, IBA | located in, IDA PMID:15078902
- CTSG (cathepsin G): located in, IDA PMID:15100291; EXP PMID:29077095; IEA
- RB1CC1: located in, IDA PMID:28561066; IEA
- NEU1: is active in, IMP PMID:25153125; IBA | located in, IDA PMID:8985184; IEA
- KCNE2: located in, HDA PMID:16780588
- ATP6AP2: located in, IDA PMID:29127204
- DEPDC5: located in, IDA PMID:23723238
- CD1D (CD1d molecule): located in, IDA PMID:21802320
- CLN5: located in, IDA PMID:11971870; IDA PMID:19941651; EXP PMID:20052765; IDA PMID:22431521; 5 more
- SLC38A9 (solute carrier family 38 member 9): located in, IDA PMID:25561175; IDA PMID:25567906
- ACE: located in, IDA PMID:11076943
- GLB1: is active in, IMP PMID:8112731; IBA | located in, EXP PMID:2511208; EXP PMID:3084261; IEA
- HYAL1: is active in, IEA | located in, IDA (part of chondrocyte; part of periarticular chondrocyte; part of kidney interstitial fibroblast; part of epithelial cell of cervix; part of kidney epithelial cell) PMID:16600643; IDA (part of endothelial cell of hepatic sinusoid) PMID:20572808; IEA
- RILP: is active in, IBA | located in, IDA PMID:18272684
- LAMTOR1: located in, IDA PMID:20544018
- NPC1: located in, TAS PMID:9927649; ISS; IEA
- KCNQ1: located in, IDA PMID:21957902
- USP6 (ubiquitin specific peptidase 6): located in, TAS PMID:9827704
- MARCHF8: is active in, IBA | located in, IDA PMID:14722266
- CTSC: is active in, IBA | located in, TAS PMID:7665576; IEA; ISS PMID:18307834
- VPS18: located in, IDA PMID:11382755; IDA PMID:21802320
- IFI30: is active in, IBA | located in, IDA PMID:10639150; TAS PMID:3136170; IEA
- TMEM175: is active in, IBA | located in, IDA PMID:26317472; IDA PMID:31261387; IDA PMID:31658403
- LRP2: located in, TAS PMID:7768901
- OCRL: located in, EXP PMID:9430698; IEA
- NAAA: located in, IDA PMID:15655246; IEA
- UNC93B1: is active in, IBA | located in, ISS; IEA
- CD1C: located in, EXP PMID:10890914; IEA
- SNX14: located in, IDA PMID:25848753
- CD68: located in, ISS (part of peritoneal macrophage); IEA
- AP5S1: is active in, IBA | located in, IDA PMID:22022230; NAS PMID:40175557
- ACP2: is active in, IBA | located in, IDA PMID:3160696; IEA
- UNC13D (unc-13 homolog D): located in, IDA PMID:15548590; IEA
- RUFY4: located in, EXP PMID:35314674; IEA
- LAMP2: located in, IDA PMID:12536145; IDA PMID:15229288; IDA PMID:19535332; IDA PMID:28743268; 1 more
- MFSD12: located in, IDA PMID:29025994; IDA PMID:33208952
- RRAGD: is active in, IBA | located in, IDA PMID:20381137
- PLEKHM1: located in, IDA PMID:28325809
- RAB3A: located in, EXP PMID:27325790; IEA
- SRC: located in, IDA PMID:20605918
- LARS1: located in, IMP PMID:22424946
- TRPM2: located in, IDA PMID:27068538; IEA
- SGSH: is active in, IBA | located in, IDA PMID:15146460; IEA
- GRN: located in, IDA; EXP PMID:21092856; IDA PMID:26370502; IDA PMID:28073925; 3 more
- STS: located in, TAS PMID:2668275
- RAB38: located in, IDA PMID:25767741
- HCK: located in, IDA PMID:15998323; IEA
- LIPA: is active in, IEA | located in, TAS PMID:1718995; ISS; IEA
- DTX3L: located in, IDA PMID:24790097
- GGH: located in, EXP PMID:12643545; IEA
- CTSF: located in, TAS PMID:9822672; IEA
- DRAM1: is active in, IBA | located in, IDA PMID:19895784
- CLN3: is active in, IBA | located in, IDA PMID:10332042; IDA PMID:10924275; IMP PMID:14644441; IDA PMID:14699076; 4 more
- ARSA: located in, TAS PMID:2562955; IEA
- VPS16: located in, IDA PMID:11382755; IDA PMID:21802320
- GALNS: is active in, IEA | located in, IDA PMID:30760748; IEA
- ATP13A2: located in, IDA PMID:16964263; IDA PMID:21542062; IDA (part of neuron) PMID:24603074; IDA PMID:25392495
- UBE2A: located in, EXP PMID:25582440; IEA
- RRAGC: is active in, IBA | located in, IDA PMID:20381137
- PLBD1: located in, IDA PMID:40146846; ISS; IEA
- MEAK7: located in, EXP PMID:29750193; IEA
- RAB7A: colocalizes with, IDA PMID:18272684 | is active in, IBA | located in, IDA; IDA PMID:15078902
- SHKBP1: located in, EXP PMID:16733801; IEA
- IDS: is active in, IBA | located in, IDA PMID:10838181; IEA
- IRGQ: is active in, IDA PMID:39481378 | located in, IEA
- PSEN2: located in, IDA PMID:27293189
- NEU4: is active in, IBA | located in, IDA PMID:15213228
- TMEM163: is active in, IDA PMID:25130899
- PLEKHF1: is active in, IBA | located in, IDA PMID:22115783
- CALCRL: located in, IDA PMID:10882736
- RICTOR: is active in, IDA PMID:31130364
- CXCR4: colocalizes with, IDA (existence overlaps cellular response to chemokine) PMID:24790097 | located in, IDA PMID:21540189; IEA
- FYCO1: is active in, IBA | located in, IDA PMID:20100911; IEA
- CTSK: located in, IDA PMID:11082042; IDA (part of dendritic cell) PMID:22365146; IEA
- PPT2: is active in, IBA | located in, NAS PMID:9341199; IEA
- MPO: located in, TAS PMID:8621627; IEA
- MTOR: located in, IDA PMID:20381137; IMP PMID:22424946; IDA PMID:25936802; IDA PMID:29750193
- NAGA: located in, EXP PMID:9741689; IEA
- HAS2: located in, EXP PMID:30394292; IEA
- RUBCN: located in, EXP PMID:19270696; IEA
- CTSZ: located in, IDA (part of neuron) PMID:19433310; IDA (part of monocyte-derived dendritic cell) PMID:22365146; IEA
- LAPTM5: located in, IDA PMID:22096579; IDA PMID:28464033; IDA PMID:8661146; IEA
- SLC11A2: located in, IDA PMID:12475959
- CST7: is active in, IBA | located in, IDA PMID:15752368; IDA PMID:18256700; IDA (part of monocyte-derived dendritic cell) PMID:22365146; IEA
- FTH1: located in, EXP PMID:26436293; IEA
- ARSB (arylsulfatase B): located in, TAS PMID:2303452; ISS; IEA
- AP5B1: located in, NAS PMID:40175557
- ADA: located in, IDA PMID:8452534; IEA
- TMEM106B: located in, IDA; IEA
- TOM1L1: located in, TAS PMID:10329004
- NBR1 (NBR1 autophagy cargo receptor): located in, EXP PMID:19250911; IEA
- GALC (galactosylceramidase): is active in, IBA | located in, TAS PMID:7601472; IEA
- UVRAG: located in, IDA PMID:19270696; IEA
- PRSS16: is active in, IBA | located in, IDA (part of cortical thymic epithelial cell) PMID:10527559; IEA
- MCOLN1: located in, IDA PMID:21224396
- PCSK9: located in, IDA PMID:17461796; IDA PMID:18039658; IEA
- TPCN2: located in, IDA PMID:22012985; IEA
- TRPV3 (transient receptor potential cation channel subfamily V member 3): located in, IDA PMID:26818531; IEA
- CTSL (cathepsin L): located in, IDA (part of lymph node germinal center; part of lymph node tingible body macrophage) PMID:15196205; IDA (part of primary neuron (sensu Teleostei)) PMID:1837142; IDA (part of monocyte-derived dendritic cell) PMID:22365146; IDA PMID:28743268; 2 more
- PLD1: located in, IDA PMID:39423811
- STX7 (syntaxin 7): located in, IDA; IDA PMID:18980942
- MAPKAP1: is active in, IDA PMID:31130364
- ABCA5: located in, IEA; ISS PMID:15870284
- LAMTOR5: is active in, IBA | located in, IDA PMID:22980980; IEA
- VPS41: located in, IDA PMID:21802320
- HEXB: is active in, IBA | located in, EXP PMID:9694901; IEA
- HLA-DOB: located in, IDA PMID:8890155
- LAMTOR4: is active in, IBA | located in, IDA; IDA PMID:22980980; IEA
- C9orf72: located in, IDA PMID:24549040; IDA PMID:27559131; IEA
- ZFYVE26: located in, IDA PMID:25365221; IPI PMID:25365221; NAS PMID:40175557
- PCYOX1: located in, IDA PMID:10585463; IEA
- TPP1: is active in, IBA | located in, IDA PMID:15317752; IDA PMID:17237713; IDA PMID:19941651; IMP PMID:9295267; 1 more
- ARL8B: located in, IMP PMID:16650381; IDA PMID:21802320; IDA PMID:28325809; IDA PMID:29592961; 1 more
- EPG5: is active in, IBA | located in, IDA PMID:29130391; IEA
- MYO5A: colocalizes with, IDA PMID:24006491
- CTNS: located in, IDA PMID:11855931; IDA PMID:12138135; IDA PMID:15128704; IDA PMID:18337546; 1 more
- SNCA: located in, TAS PMID:24477431
- FLCN: located in, TAS PMID:25126726
- GGA3: located in, IDA PMID:17116753
- NAGLU: located in, TAS PMID:8650226; IEA
- CTSH: located in, IDA (part of lymph node germinal center; part of lymph node subcapsular sinus macrophage; part of lymph node tingible body macrophage) PMID:15196205; IDA (part of monocyte; part of primary cultured cell) PMID:16822283; IDA (part of astrocyte) PMID:1837142; IEA
- GBA1: located in, IMP PMID:25202012; IEA
- TMEM97: located in, IDA PMID:19583955
- PLA2G15 (phospholipase A2 group XV): is active in, IBA | located in, NAS PMID:11790796; EXP PMID:23958596; ISS; IEA
- HYAL4: is active in, IDA PMID:19889881
- AP5M1: is active in, IBA | located in, IDA PMID:22022230; NAS PMID:40175557
- RRAGA (Ras related GTP binding A): is active in, IBA | located in, IDA PMID:20381137
- ARSG: located in, IDA PMID:18283100; IEA
- KCMF1: located in, EXP PMID:25582440; IEA
- KCNE1: located in, HDA PMID:16780588
- APP: colocalizes with, IDA PMID:21289173; IDA (part of smooth muscle cell of the brain vasculature) PMID:23152628
- ARSK: located in, IDA PMID:23986440; IEA
- MARCHF1: is active in, IBA | located in, IDA PMID:14722266
- GLMP: is active in, IBA | located in, IDA PMID:19556463; IEA
- CTSA: located in, IDA PMID:1756715; NAS PMID:3136930; IEA
- HPSE: is active in, IDA PMID:15126626 | located in, IDA PMID:15126626
- VAMP4: located in, TAS PMID:9553086
- TYR: located in, TAS PMID:11092760
- HPS1: located in, TAS PMID:10625677
- LRRK2: located in, EXP PMID:17120249; ISS; IEA
- WDR48: located in, EXP PMID:12196293; IEA
- GAA: located in, IDA PMID:9505277; IEA
- VPS36 (vacuolar protein sorting 36 homolog): located in, IDA; IEA
- BBC3: colocalizes with, IDA (existence overlaps chaperone-mediated autophagy) PMID:26212789
- MFSD2A: is active in, IDA PMID:36161949
- DNASE2: located in, IDA PMID:23516607; IEA
- PPT1: is active in, IBA | located in, IDA PMID:11020216; IDA PMID:19941651; EXP PMID:26731412; IDA PMID:8895569; 2 more
- ANKRD27 (ankyrin repeat domain 27): located in, IDA; EXP PMID:23104059; IDA PMID:24856514; IEA

Genes annotated directly: located in, IEA (49):
ACP5, ARSD, CAPN1, CAPN2, CD63, CHIT1, CTSO, CTSV, CYB561A3, DMXL1, DNASE2B, DOC2A, ELANE, FNBP1, GABARAP, GM2A, GPC3, GUSB, IDUA, LAMP5, LMBRD1, MANBA, MFSD8, NCSTN, PLBD2,
PRDX6, PSAPL1, RAB10, RAB8A, RNASE2, RNASE6, ROGDI, SCARB2, SFTPB, SIAE, SLC35F6, SLC36A1, SLC48A1, SMURF1, SMURF2, SNX16, SORL1, SULT1C2, TCIRG1, TMEM79, TNFAIP3, TRIP10, VMA12, ZNRF1

Genes annotated directly: is active in, IBA (9):
- ACP4 (acid phosphatase 4)
- LYST (lysosomal trafficking regulator)
- RAB9B (RAB9B, member RAS oncogene family)
- MAN2B2 (mannosidase alpha class 2B member 2)
- SIDT1 (SID1 transmembrane family member 1)
- MAN2B1 (mannosidase alpha class 2B member 1)
- NEU2 (neuraminidase 2)
- SLC17A5 (solute carrier family 17 member 5)
- NEU3 (neuraminidase 3)

Genes annotated directly: located in, ISS; IEA (24):
TLR7, ZC3HAV1, INSR, CTBS, TMEM25, CRYAB, SLCO2A1, SYT11, CD74, PLA2G10, ANK3, IL4I1, SLC11A1, SYT7, PLAAT3, VMA22, TLR9, CPQ, HAP1, MLC1, GRIN2B, PIP4K2A, ANK2, PDE1C

Genes annotated directly: located in, IDA (8):
TFRC, VPS26A, CLTA, VMA21, CLTC, SNX6, SNX1, RPS6KC1

Genes annotated directly: is active in, IBA | located in, IEA (5):
- DPP7 (dipeptidyl peptidase 7)
- GNS (glucosamine (N-acetyl)-6-sulfatase)
- HEXA (hexosaminidase subunit alpha)
- PRCP (prolylcarboxypeptidase)
- VPS33A (VPS33A core subunit of CORVET and HOPS complexes)

Genes annotated directly: is active in, IEA (5):
- BLOC1S2 (biogenesis of lysosomal organelles complex 1 subunit 2)
- BORCS5 (BLOC-1 related complex subunit 5)
- BORCS7 (BLOC-1 related complex subunit 7)
- COL6A1 (collagen type VI alpha 1 chain)
- DBNDD2 (dysbindin domain containing 2)

Genes annotated directly: located in, ISS (7):
ATP6V1A, CD34, OCIAD1, OCIAD2, PLAAT1, RAB12, RAB14

Shown not to apply (6):
- NEU4 : located in, IDA PMID:14962670
- RFFL (ring finger and FYVE like domain containing E3 ubiquitin protein ligase): located in, IDA PMID:18450452
- MFHAS1 (multifunctional ROCO family signaling regulator 1): located in, IDA PMID:24286120
- SLC2A13 (solute carrier family 2 member 13): located in, ISS
- USE1 (unconventional SNARE in the ER 1): located in, ISS PMID:16354670
- L1RE1: located in, IDA PMID:17562864

Complexes and other annotated entities (3):
- Amyloid-beta protein 42 oligomeric complex: colocalizes with, IDA PMID:23386614
- AP5-Spastizin-spatacsin complex: located in, NAS PMID:40175557
- Spastizin-spatacsin complex: located in, IPI PMID:25365221

GO term: lysosome
A small lytic vacuole that has cell cycle-independent morphology found in most animal cells and that contains a variety of hydrolases, most of which have their maximal activities in the pH range 5-6. The contained enzymes display latency if properly isolated. About 40 different lysosomal hydrolases are known and lysosomes have a great variety of morphologies and functions.
Identifier: GO:0005764
Parent terms: is a lytic vacuole
Child terms with annotated genes: lysosomal membrane (479); primary lysosome (154); secondary lysosome (27); endolysosome (40); mast cell granule (4); lysosomal lumen (100); cytolytic granule (17); UDP-N-acetylglucosamine-lysosomal-enzyme N-acetylglucosaminephosphotransferase complex (2)
